GO term: amine binding
Species: Homo sapiens
Database: Gene Ontology annotations
Description: Binding to an amine, a weakly basic organic compound that contains an amino or a substituted amino group.
Identifier: GO:0043176
Parent terms: is a binding
Child terms with annotated genes: polyamine binding (2); serotonin binding (10); 1-(4-iodo-2,5-dimethoxyphenyl)propan-2-amine binding (2)
Aspect: molecular function
Evidence codes: IEA electronic annotation

Genes annotated directly (1):
- SLC6A3 (solute carrier family 6 member 3): enables, IEA

Further genes annotated to more specific terms (12):
HTR1A HTR1B HTR1E HTR1F HTR2A HTR2B HTR2C HTR3A HTR4 SAT1 SATL1 SLC6A4
